negative regulation of organ growth (GO:0046621)
Drosophila melanogaster, FlyEnrichr library GO Biological Process GeneRIF

Set type: genes linked to the term through PubMed papers that mention both

Genes (23):
Myc, eya, Sik3, pum, Hira, lov, tio, E2f1, yem, lnr, larp, ato, yki, Egfr, hth, AGO1, Sik2, sd, hpo, BRWD3, tsh, foxo, flfl
